Organism: Rattus norvegicus
Source: Alliance of Genome Resources disease annotations
Evidence codes: IEA electronic annotation

Associated genes (1):
- Yme1l1 (YME1-like 1 ATPase): implicated via orthology, IEA based on YME1L1 (Hsa)

Disease: optic atrophy 11
An optic atrophy characterized by delayed psychomotor development, intellectual disability, ataxia, optic atrophy, and leukoencephalopathy consistent with mitochondrial dysfunction that has material basis in homozygous or compound heterozygous mutation in the YME1L1 gene on chromosome 10p12.1.
Identifier: DOID:0111436
Synonyms: OPA11
Parent terms: is a autosomal recessive disease; is a Hereditary Optic Atrophies
